Hsf1 (heat shock factor 1)
Mus musculus, TFLink, small-scale evidence

Targets (1):
- Hspa1b (heat shock protein family A (Hsp70) member 1B): chromatin immunoprecipitation assay, inferred by curator [GTRD, TRRUST]; PMID 14766729, 29087512, 27924024
